Noonan syndrome SOS1
Homo sapiens, Enrichr library Rare Diseases AutoRIF ARCHS4 Predictions

Set type: genes associated with a disease
Resource: https://amp.pharm.mssm.edu/geneshot/

Genes (200):
CSNK1G2, TMBIM1, PRRC2A, PIEZO1, NUCB1, OGFR, TRIP12, STAT6, KLF13, SZRD1, KDM5C, PTPN23, WDTC1, ZNF316, TYK2, HTT, CARM1, TLN1, DCAF15, CMTR1, ARHGEF2, TAOK2, SEPTIN9, PPP1R12C, RPS6KA4,
NDST1, ATXN2L, RARA, INF2, PPP1R18, BAG6, ARHGEF18, CNOT3, KLF16, AHNAK, INTS1, ZDHHC5, PHRF1, TBC1D2B, DENND4B, GPR107, LRP10, INPPL1, TATDN2, PCNX3, GAK, SLC38A10, VASP, ACTR2, ELF4,
PXN, PICALM, CTDSP1, EML3, PLXNB2, NOP9, GATAD2A, AKT1, HDAC7, DVL3, UPF1, CHD3, NBEAL2, KDM2A, DNM2, MOGS, TBC1D9B, MCL1, PPARD, XAB2, STRN4, PRKACA, PBX2, PLEKHM2, MYO9B,
ZYX, ZNF865, NOTCH2, ZNF592, ATXN7L3, ELL, SP1, GRINA, PACS1, ANAPC2, ACTN4, TGOLN2, ACTN1, CENPB, WDR1, TRAPPC14, ESYT2, ARAP1, SKI, ADAR, ARHGEF11, DENND5A, TMEM63B, SUN2, EHBP1L1,
ZMIZ2, XPO6, DIAPH1, MED15, USP19, FLNA, KHNYN, FOSL2, MPRIP, GBF1, CIC, WDR81, PACSIN2, ANKRD52, TPM4, CLCN7, CTDSP2, ABCC1, BCL9L, UBN1, FURIN, PPP6R1, FLII, MBD2, SCAF1,
TMEM127, GNB1, HDLBP, DLST, TNIP1, ANXA6, ZSWIM8, MSN, RAPGEF1, TGFB1, GNAI2, ISY1-RAB43, LASP1, RXRA, NIBAN2, BLTP2, CDC42BPB, MAPKAPK2, NCOR2, APH1A, GNB2, CAPNS1, TEP1, SLC6A6, TRIM25,
SBNO2, IGF2R, SRRM2, PNPLA6, CNOT12, GANAB, TRAPPC10, CHPF2, NFE2L1, MEF2D, MGAT1, SMG5, ZC3H7B, FAM120A, MGAT4B, SUPT6H, SEC16A, USF2, MINK1, ZDHHC7, STK40, MYO1C, MAP3K3, TMEM259, LAMP1,
CHMP4B, LRP1, TIMP2, PATL1, RAB5C, TFE3, FBRS, ERF, ANXA11, SH3BP5L, CSK, SBF1, MTPN, SF1, HNRNPUL1, RAB35, SEC61A1, PPP1R9B, EIF4G1, SDF4, ECE1, NACC1, GRK2, REXO1, MYH9
